Organism: Candida albicans SC5314
Source: Gene Ontology annotations
Aspect: molecular function
Evidence codes: IBA biological aspect of ancestor

Genes annotated directly (1):
- CAALFM_C208620WA (uncharacterized protein): enables, IBA

GO term: cysteine-type carboxypeptidase activity
Catalysis of the hydrolysis of a single C-terminal amino acid residue from a polypeptide chain by a mechanism in which the sulfhydryl group of a cysteine residue at the active center acts as a nucleophile.
Identifier: GO:0016807
Parent terms: is a carboxypeptidase activity; is a cysteine-type exopeptidase activity
